# DAPK1 human kinase ARCHS4 coexpression

Organism: Homo sapiens
Source: Enrichr library ARCHS4 Kinases Coexp
Set type: genes whose expression correlates most with the named gene across public RNA-seq samples
Resource: http://amp.pharm.mssm.edu/archs4

Genes (299):
LGALS9, HMOX1, C2CD5, ZEB2, VASH1, ATRN, SLCO3A1, CNTNAP3, OLR1, NR1H3, CTSZ, NPC2, PAPPA, HLA-DRB1, PSG6, TMEM51, PIK3AP1, FOLR2, TMEM127, MTF2, NUS1, PHC1, TRPV6, ADPRH, LILRB5,
RNF130, NCKAP1L, TICAM1, CTSB, CD4, CPVL, TJP2, SVEP1, TYROBP, CLEC5A, ARHGAP31, LYN, ITGA9, NFIB, SIGLEC9, PAPPA2, CD163, FLRT3, CD40, CYP19A1, RBM17P3, EPB41L3, PLD3, VAC14, TBC1D2B,
MGAT1, ARRB1, SLC43A2, OSCAR, SPTBN1, SRC, GPR78, MRPL37P1, USP12, ICAM1, RGL1, CYBB, FLVCR2, NYNRIN, PSG1, SCARF1, SLAMF8, SLCO2B1, PIK3R5, LAMP1, ZMIZ1, APLP2, CSH1, HSD17B4, C3AR1,
ARAP1, AMPD3, GH2, SPI1, CHST13, TNFSF13, HTT, BTNL2, TREM2, GRAMD4, CD68, MACROH2A1, IRF5, RAPGEF1, IFI30, PFN1P8, DMXL1, GAB2, FURIN, PSG8, PNPLA6, PLXND1, HDAC1P2, TNS3, ARHGEF11,
KCNK13, CD274, HLA-DMA, MMP19, DRAM1, LAIR1, VSIG4, SLAMF7, CD14, TRAF1, LPCAT1, RAPGEF2, CD80, SLC37A3, MERTK, SIRPA, CD86, N4BP1, TTC24, JMJD1C, TLR2, EBI3, FKBP4P1, MYO1E, SOCS3,
FBXO25, NFKB2, GRN, FPR3, CYP2S1, ITGAM, AFF1, GPR137B, RP11-359E7.3, NFKBIE, PSG3, STAB1, GUCY1A1, CCR5, PIKFYVE, MSLN, BCR, METRNL, ATP6V1B2, TP53BP2, GNA15, RNASE1, FCGR2B, LRCH1, C1QC,
DICER1, THSD7A, MS4A4A, PGD, COL23A1, NRROS, PFKFB3, LILRB2, KSR1, ENG, GM2A, MNMIP1, CSH2, LHFPL2, TPP1, FERMT3, ASAH1, PLA2G7, PILRA, CYFIP1, ZFYVE26, DOCK4, NRP2, RBM17P2, DNAJB14,
LILRB4, LAPTM5, MAN2B1, CSF1R, DENND4C, SPAG9, PLXDC2, ATCAY, ARHGEF2, MRC1, ENOPH1, SIGLEC6, PLAUR, UNC79, NPL, IQGAP2, SLC2A6, PSG11, LIPA, SNTB1, PLEKHM2, NINJ1, ZFAT, AP1B1, ABCC1,
CD84, LACC1, B4GALT5, PLEKHO2, SLC15A3, ETS2, RP11-651P23.2, MARCO, LGMN, AIF1, CTSD, CD34, GPR84, PID1, MAFB, SOD2, GNA12, GAA, TRPV2, CCL2, PSG7, TFEC, CHST11, PLEK, TNIP1,
ABHD12, RAB7B, RYBP, RPL12P24, CMKLR1, KATNAL2, CH507-9B2.1, ATP11A, COMMD2, STAT5A, ADAP2, XAGE3, RNF19B, FNIP2, FTL, CAPG, CXCL16, GPNMB, CTSL, KRT24, FCGRT, XAGE2, MSC, ATP2C1, RABGAP1,
TNFAIP2, SLC37A2, P2RX1, IL1RN, HSD3B1, CYP27A1, C1QA, SIGLEC1, ZNF484, C5AR1, SEMA6B, CCR1, MMP9, MYO9B, HHEX, PSG4, GNS, SLC49A3, HEXB, SMARCA2, TTYH3, CREG1, RAB20, CTSH, PPEF1,
GRAMD1A, SLC39A8, ADGRE2, PIM3, PSAP, ARPP21, SYT14, LILRB1, FUCA1, THBD, CXCL3, MS4A7, ZNF710, ADAM12, ARHGEF10L, COBLL1, PSG9, CSHL1, SLC6A6, CCRL2, ACP5, LIN28A, MSR1, ST8SIA6
